Gene set: Galactosialidosis
Species: Homo sapiens
Database: Enrichr library Rare Diseases GeneRIF ARCHS4 Predictions
Set type: genes associated with a disease
Resource: https://www.ncbi.nlm.nih.gov/gene/about-generif

Genes (200):
ABCA2, ABCD1, ABHD12, ABHD8, ABR, ADAM11, ADIPOR1, AGAP3, AGT, AHSG, AIFM3, APLP2, ASAH1, ASGR1, ASGR2, ASPNAT, ATP6AP1, ATP6V0C, ATP6V0D1, ATP6V1E1, BCAP31, BCL2L1, BCL2L2, BRSK1, BSG,
C2, C2orf72, CA11, CABP1, CABP5, CALM3, CAMK2A, CAMKK2, CAMTA2, CCK, CD63, CD68, CDIP1, CEND1, CHMP4B, CHRM1, CLCN7, CLEC2L, CLIP2, CLSTN3, CMTM5, CPLX1, CPLX2, CREG1, CRYL1,
CST3, CTSA, CTSB, CTSD, CTSZ, CYP27A1, DAGLA, DLG4, DMTN, DNAJB2, DNAJC5, DNM1, DUSP9, ENTPD6, FAIM2, FAM163B, FBXL16, FBXO2, FCGRT, FTH1, FTL, GAA, GABRD, GAS2L1, GAS7,
GBA1, GGTA1P, GLUD1, GPX1, GRIN1, GRINA, GRN, HCN2, HEXB, HGD, HPCA, IDS, IGSF8, ITPK1, ITPKA, KCNAB2, KCNC3, KCNH3, KCNJ4, KCNJ9, KCNS1, KIAA0513, KIF5A, LAMP1, LGI3,
LMTK1, LYNX1, MAN2B1, MAP3K10, MAPK8IP2, MARCHF2, MBNL3, MGAT1, MINK1, MPP1, MST1P2, MTSS2, MTURN, NAGLU, NAPA, NCDN, NCOA4, NCS1, NGEF, NOMO1, NOMO2, NPC2, NPL, NPTN, NRGN,
NUCB1, OAZ1, OGFR, OSGIN1, PACSIN1, PCYT2, PHYHIP, PIP5K1C, PKD2L1, PLD3, PLEKHB1, PLEKHM2, PNMA8B, POR, PPBP, PPP3R1, PRKAR1B, PRNP, PSAP, PSD, PTCRA, RAB5C, RAP1GAP, RNF11, RNF208,
RP11-295K3.1, RP5-1187M17.10, RUFY1, RUNDC3A, SCAMP5, SCN1B, SEMA4G, SEMA6B, SEPTIN5, SERPINF2, SIRPA, SLC12A5, SLC17A7, SLC22A17, SLC22A31, SLC66A2, SLC6A17, SLC6A7, SMOX, SNAP25, SNPH, SPHK1, SPRYD3, SPTBN4, SQSTM1,
STX1A, STX1B, SYN1, SYN2, SYNGR1, SYP, TF, TGOLN2, TMBIM1, TMEM127, TMEM140, TMEM63B, TOLLIP, TOM1, TP53INP2, TPP1, TPPP, TPRG1L, TREML1, TUBB1, TUBB4A, USF2, VSNL1, WBP2, ZER1
